Organism: Xenopus laevis
Source: Gene Ontology annotations
Aspect: biological process
Evidence codes: IEA electronic annotation

Genes annotated directly (1):
- pdcd1.L (programmed cell death 1 L homeolog): acts upstream of or within, IEA

Further genes annotated to more specific terms (2):
- parp1.L (poly(ADP-ribose) polymerase 1 L homeolog)
- samhd1.L (SAM domain and HD domain 1 L homeolog)

GO term: negative regulation of immune response
Any process that stops, prevents, or reduces the frequency, rate or extent of the immune response, the immunological reaction of an organism to an immunogenic stimulus.
Identifier: GO:0050777
Synonyms: down regulation of immune response; down-regulation of immune response; downregulation of immune response
Parent terms: is a negative regulation of immune system process; is a negative regulation of response to stimulus; is a regulation of immune response
Regulates: negatively regulates immune response
Child terms with annotated genes: negative regulation of innate immune response (2)
